Organism: Gallus gallus
Source: miEAA, miRBase Seed family mature

microRNAs (1):
gga-miR-12237-5p

microRNA set: GGCGCGG
